Organism: Homo sapiens
Source: Harmonizome dataset CCLE Cell Line Gene CNV Profiles
Set type: cell line
Association: gene-cell line associations by copy number variation of gene across cell lines
Measurement: copy number variation by microarray

High copy number (247):
GLRA3, ASB5, SPATA4, GPM6A, AGA, SPCS3, ADAM29, WDR17, HLA-A, HCG4B, NEIL3, VEGFC, MARCHF1, AIG1, HLA-H, C2orf80, HSF2BP, LINC01098, KIF1B, ZC3H18, PIK3R3, ORM1, SLC35F2, CCNY, RBFOX1,
CEBPD, CLXN, SPATA6, LMTK1, UBE2V2, MCM4, LINC00293, PPDPFL, LOC100287846, PRKDC, HLA-DQB1, ZNF354B, SNAI2, HLA-DRB1, TCIM, HLA-DRB6, OPRM1, TMEM242, MIR548AI, APLF, SFMBT1, THAP1, IPCEF1, SCAF8, CHRNA6,
KCNU1, SFRP1, MIR4469, RNF170, CLDN20, TFB1M, IDO1, CNKSR3, TM2D2, HTRA4, HOOK3, GOLGA7, GINS4, IDO2, GPAT4, LOC100130964, ADAM2, ADAM18, NOX3, MIR3692, SPIDR, PLEKHA2, NKX6-3, MIR486-1, MIR4466,
ADAM9, VIP, MYCT1, ADAM32, TIAM2, FNTA, HGSNAT, POMK, ZBTB2, IYD, SNTG1, POTEA, ARID1B, DCPH1, ADAM5, CHRNB3, MTRF1L, RGS17, FBXO5, GOLGA8IP, SMIM19, AKAP12, PPP1R14C, RMND1, VDAC3,
EPM2A, FBXO30, LOC100507557, SHPRH, TACC1, SYNE1, ULBP2, RAET1G, ULBP1, RAET1E, RAET1L, RAET1K, RAET1E-AS1, ULBP3, PLAT, GTF2H5, DKK4, CHRNA7, KATNA1, SUMO4, PPIL4, ZC3H12D, RAB32, SERAC1, LINC00602,
LINC00473, CCDC170, SOD2, RPS6KA2-IT1, MIR1913, TBXT, SLC20A2, LRP11, AP3M2, DYNLT1, RSPH3, TAGAP, C6orf118, PDE10A, TULP4, NUP43, LOC153910, HIVEP2, SYNJ2-IT1, PRR18, SFT2D1, LOC100289495, MPC1, POLB, SNX9,
ADAT2, ZNF703, MTHFD1L, MIR3939, RNASET2, LINC02901, LOC100128176, TAB2, FNDC1, OSTCP1, CCR6, VTA1, CEP43, PCMT1, UST, ANK1, ADGRG6, MIR3918, LINC03042, SYNJ2, AFDN-DT, PEX3, GINM1, FUCA2, ZMAT4,
NMBR, GPR31, KATNBL1P6, LOC285740, YY1AP1, DACT2, WTAP, LSM1, BAG4, IKBKB, ADGB, MRPL18, SNORA20, TCP1, SNORA29, LOC100129518, ACAT2, LINC01277, BRF2, ADGRA2, LOC728024, LINC01558, EIF4EBP1, GOT1L1, STAR,
ASH2L, PLPP5, DDHD2, MAS1, GRM1, PNLDC1, SLC22A2, LPAL2, AIRN, SYTL3, KAT6A, IGF2R, LOC729603, SLC22A1, RAB11FIP1, SLC22A3, EZR, STX11, PACRG-AS1, DKFZp451B082, CAHM, STXBP5, PLG, SMOC2, LATS1,
TCP10L2, THBS2, SF3B5, ADRB3, HYMAI, PLAGL1, LTV1, ZC2HC1B, STXBP5-AS1, LETM2, TMEM181, PLPBP, ERLIN2, TBP, PDCD2, PSMB1, PHACTR2, SAMD5, TTLL2, UNC93A, QKI, TCP10L3

Low copy number (488):
SOBP, ADARB1, NHSL1, MIR1205, RBMY1A3P, LMNTD1, RAI1, FAM110B, MIR1207, ITGA1, PVT1, MIR1208, MIR1206, ASAP1-IT1, ASAP1-IT2, PGAM5, ST7, MIR5194, TTC22, NPHP1, DEFB108B, SLC38A8, SHLD2, PXMP2, PTP4A1,
ERBB4, AFAP1L2, TMEM14A, MIR1204, ANKLE2, SLC25A51P1, PHF3, MIR548A2, COL12A1, COX7A2, LOC100506804, GOLGA3, CD109, EEF1A1, SLC17A5, OOEP, DDX43, KHDC3L, CGAS, MTO1, DPPA5, KHDC1, CYRIB, CDC50A, SLAMF9,
SENP6, MIR30A, MIR30C2, OGFRL1, SDHAF4, FAM135A, SLC1A1, KHDC1L, MIR4282, KCNQ5-AS1, IRAK1BP1, LMBRD1, HMGN3-AS1, HMGN3, UGT2B15, LINC00472, ZNF883, LCA5, ELOVL4, COL9A1, HTR1B, NCBP2, NCBP2AS2, PIGZ, COLEC12,
PHIP, SMAP1, MYO6, IMPG1, ASAP1, TTK, GJA1, PIK3CD-AS1, PIK3CD, FILIP1, TPBG, IBTK, RIPPLY2, CYB5R4, SLC2A7, MIR200A, MIR200B, MIR429, B3GALT6, C1QTNF12, TBX18, FNDC10, MIB2, TENT5A, ENO1-AS1,
ENO1, ELK2AP, CA6, PRSS35, MRAP2, RWDD2A, PGM3, CPTP, TAS1R3, DVL1, PUSL1, INTS11, MXRA8, SCNN1D, ACAP3, GPR157, MIR34A, LINC01621, SLC2A5, LINC01342, KLHL17, HES4, PLEKHN1, PERM1, ISG15,
NOC2L, SAMD11, TNFRSF18, TTLL10, UBE2J2, POLE, SSU72, TMEM240, ATAD3A, SNAP91, CEP162, LCE1E, LOC148413, CCNL2, MRPL20, AURKAIP1, ANKRD65, VWA1, TMEM278, HEY2, HDDC2, LOC643623, LOC100130417, C6orf58, MTCL3,
RNF146, KIAA0408, SDF4, TNFRSF4, RSPO3, MIR581, DOP1A, SMPDL3A, FABP7, CLVS2, B3GAT2, RNF217-AS1, HINT3, ME1, TRMT11, BCKDHB, TMEM52, CALML6, ATAD3C, ATAD3B, SH3BGRL2, COL19A1, ECHDC1, CENPW, FAM41C,
UBE3D, SIM1, HMGCS2, POU3F2, GNB1, SERINC1, RNF217, THAP3, PHF13, GABRD, VAMP3, HES5, PLCH2, SLC45A1, SKI, FAAP20, DNAJC11, NADK, TMEM244, ARHGAP18, NDUFAF4, PRDM13, CCNC, FBXL4, NT5E,
HSF2, TAS1R1, UTS2, MIR2113, MCHR2-AS1, COQ3, MCHR2, MIR4643, PNISR, TMEM201, ENTREP2, H6PD, TSTD3P, MMS22L, TTC34, MMEL1, MANEA, SNORD50B, SNHG5, SNORD50A, SYNCRIP, ATG5, TPD52L1, TNFRSF9, THEMIS,
RER1, PEX10, PARK7, LOC100129534, PRXL2B, SNX14, SPSB1, MIR4417, PANK4, USP45, GJA10, FHL5, UFL1, CASP8AP2, MIR551A, SRSF12, PNRC1, PM20D2, GABRR1, MTRES1, MIR4251, PRDM16-DT, ACTRT2, LYRM2, MDN1,
NOL9, PLEKHG5, TNFRSF25, POPDC3, MIR4252, HES2, ESPN, PER3, LIN28B-AS1, LOC115110, MIR4689, ERRFI1, LINC00115, FAXC, ARL15, SAMD3, RNF223, AGRN, GPR63, MIR4464, RPL22, HES3, GPR153, RNF207, TPRG1L,
WRAP73, ZBTB48, RRAGD, UBE2J1, QRSL1, BRD7P3, RARS2, SLC35A1, PLN, MIR4465, POPDC1-AS1, LINC01590, AKIRIN2, SPACA1, PRDM1, LOC100287632, IQCJ, CRYBG1, LIN28B, VGLL2, NUS1, TNFRSF14, HTR1E, CGA, GJB7,
RNGTT, RFX6, MIR3668, ICMT, SMIM1, GFOD3P, LINC01134, LINC01346, LRRC47, C1orf174, FUT9, KLHL21, HACE1, MAP3K7, STX7, DFFB, LOC284661, CNR1, CITED2, NHSL1-AS1, CCDC28A, ORC3, ASF1A, TAAR5, TAAR3P,
RTN4IP1, RPS12, SNORD101, SLC18B1, SNORA33, SNORD100, LINC00326, TAAR8, TAAR6, LOC100132735, BEND3, RSPH4A, SMIM8, TSPYL4, L3MBTL3, KPNA5, ZUP1, GPRC6A, FAM162B, C1orf159, KCNAB2, RERE, COL10A1, NT5DC1, CCDC27,
MEGF6, LINC01128, LOC645434, ARHGEF16, EPHA7, LOC285762, TCF21, LINC01312, VNN2, VNN3P, ABRACL, REPS1, CHD5, LOC100507462, CFAP206, CALHM6, CALHM5, ASCC3, MCM9, MIR548B, CFAP74, TAAR1, TAAR2, TAAR9, MORN1,
ANKRD6, MTFR2, BCLAF1, RWDD1, CLSTN1, HS3ST5, SLC35E2B, MMP23B, AJAP1, MIR3662, TPI1P3, TBC1D32, RFPL4B, ECT2L, VNN1, SEC63, HECA, TSPYL1, CCN6, FAM229B, TUBE1, FRK, CALHM4, AMD1, GTF3C6,
RPF2, SLC60A2, ACOT7, PDSS2, GPR6, GOPC, DCBLD1, ZNF292, TRAF3IP2, TRAF3IP2-AS1, DDO, SLC22A16, FAM184A, TSG1, SMLR1, C6orf163, LINC01010, ALDH8A1, HMGA1P7, SLC2A12, LAMA4, CEP104, ZBTB24, CD164, SMPD2,
MICAL1, PPIL6, LINC01013, NR2E1, OSTM1, POPDC1, TRAPPC3L, SLC35D3, GSTM2P1, IL22RA2, SLC16A10, OLIG3, CCN2, CTAGE9, OR2A4, ENPP1, REV3L, MTARC2, CDC40, LOC100422737, ARG1, MMP23A, MYB, DEFB131A, MAN1A1,
KLHL32, SESN1, CEP57L1, MROCKI, MARCKS, MED23, CCDC162P, HDAC2, SNX3, LOC100130476, PKIB, NHEG1, CDK19, NPHP4, COL23A1, ENPP3, PBOV1, PDE7B, PERP, HEBP2, MIR3145, FYN, TBPL1, TP73, AHI1-DT,
TNFAIP3, NRG3, IL20RA, AKAP7, BACH2, FIG4, ARMC2, AHI1, AK9, LAMA2, DSE, IQCJ-SCHIP1, PEX7

Set: OCILY19
cell line derived from haematopoietic_and_lymphoid_tissue (Cancer Cell Line Encyclopedia)
